Organism: Homo sapiens
Source: miEAA, TransmiR Transcription factors precursor

microRNAs (78):
- hsa-mir-10393
- hsa-mir-10394
- hsa-mir-10396a
- hsa-mir-10399
- hsa-mir-106b
- hsa-mir-1178
- hsa-mir-12136
- hsa-mir-1244-1
- hsa-mir-1244-2
- hsa-mir-1252
- hsa-mir-1284
- hsa-mir-1285-2
- hsa-mir-1303
- hsa-mir-153-1
- hsa-mir-15a
- hsa-mir-16-1
- hsa-mir-2278
- hsa-mir-25
- hsa-mir-26a-2
- hsa-mir-26b
- hsa-mir-30a
- hsa-mir-3134
- hsa-mir-3143
- hsa-mir-3175
- hsa-mir-3180-1
- hsa-mir-3180-2
- hsa-mir-3180-3
- hsa-mir-3197
- hsa-mir-330
- hsa-mir-3609
- hsa-mir-3613
- hsa-mir-3648-2
- hsa-mir-3652
- hsa-mir-3690-1
- hsa-mir-3690-2
- hsa-mir-3939
- hsa-mir-4450
- hsa-mir-4476
- hsa-mir-4485
- hsa-mir-4498
- hsa-mir-4505
- hsa-mir-4512
- hsa-mir-4540
- hsa-mir-4644
- hsa-mir-4661
- hsa-mir-4698
- hsa-mir-4750
- hsa-mir-4780
- hsa-mir-4795
- hsa-mir-4802
- hsa-mir-499a
- hsa-mir-5088
- hsa-mir-548ah
- hsa-mir-548aw
- hsa-mir-5692b
- hsa-mir-5698
- hsa-mir-5705
- hsa-mir-5708
- hsa-mir-586
- hsa-mir-6080
- hsa-mir-612
- hsa-mir-625
- hsa-mir-6511a-1
- hsa-mir-6515
- hsa-mir-6516
- hsa-mir-663a
- hsa-mir-6728
- hsa-mir-6747
- hsa-mir-6766
- hsa-mir-6770-1
- hsa-mir-6770-3
- hsa-mir-6797
- hsa-mir-6800
- hsa-mir-7161
- hsa-mir-8089
- hsa-mir-877
- hsa-mir-922
- hsa-mir-93

microRNA set: FOXP1
